# metathoracic tibia

Organism: Drosophila melanogaster
Source: Alliance of Genome Resources curated wild-type expression

Segment of the metathoracic leg. Proximally, it articulates with the femur and distally with the first tarsal segment. On its posterior side it has 1 transverse row of bristles, between and including longitudinal rows 2 and 3.

Genes expressed here (1):
- grn (grain): (wandering third instar larval stage, RNA in situ) PMID:11044401

Further genes annotated to more specific terms (2):
NaCP60E dsx

Identifier: FBbt:00004709
Synonyms: T3 tibia
Parent terms: is a tibia; part of metathoracic leg
Child terms with annotated genes: metathoracic tibial trichoid sensillum (1); metathoracic tibial sense organ (1)
